Organism: Danio rerio
Source: FishEnrichr library GO Biological Process GeneRIF Predicted zscore
Set type: genes predicted for the term from their co-expression with genes already linked to it

Genes (66):
- akap12b (A-kinase anchoring protein 12b)
- apela (apelin receptor early endogenous ligand)
- aplnra (apelin receptor a)
- asb11 (ankyrin repeat and SOCS box containing 11)
- bmp7a (bone morphogenetic protein 7a)
- brd2a (bromodomain containing 2a)
- ccnd1 (cyclin D1)
- ccne1 (cyclin E1)
- cdk9 (cyclin dependent kinase 9)
- cdt1 (chromatin licensing and DNA replication factor 1)
- chd7 (chromodomain helicase DNA binding protein 7)
- ctbp1 (C-terminal binding protein 1)
- ctcf (CCCTC-binding factor (zinc finger protein))
- ctnnb1 (catenin beta 1)
- cxcr4a (C-X-C motif chemokine receptor 4a)
- ddx39ab (DExD-box helicase 39Ab)
- dkc1 (dyskerin pseudouridine synthase 1)
- dla (deltaA)
- dlx1a (distal-less homeobox 1a)
- dvl2 (dishevelled segment polarity protein 2)
- elavl1a (ELAV like RNA binding protein 1a)
- elavl4 (ELAV like RNA binding protein 4)
- esco2 (establishment of sister chromatid cohesion N-acetyltransferase 2)
- evx2 (even-skipped homeobox 2)
- ezh2 (enhancer of zeste 2 polycomb repressive complex 2 subunit)
- fgfr1a (fibroblast growth factor receptor 1a)
- foxh1 (forkhead box H1)
- gdf3 (growth differentiation factor 3)
- gsc (goosecoid)
- has2 (hyaluronan synthase 2)
- hcfc1a (host cell factor C1a)
- hdac1 (histone deacetylase 1)
- id1 (inhibitor of DNA binding 1, HLH protein)
- igf2bp1 (insulin like growth factor 2 mRNA binding protein 1)
- kdm1a (lysine demethylase 1a)
- kif7 (kinesin family member 7)
- mych (myelocytomatosis oncogene homolog)
- nipblb (NIPBL cohesin loading factor b)
- nr2f1a (nuclear receptor subfamily 2, group F, member 1a)
- otpb (orthopedia homeobox b)
- pbx4 (pre-B-cell leukemia transcription factor 4)
- pcdh18b (protocadherin 18b)
- pip5k1aa (phosphatidylinositol-4-phosphate 5-kinase, type I, alpha, a)
- plrg1 (pleiotropic regulator 1)
- pnrc2 (proline-rich nuclear receptor coactivator 2)
- pou5f3 (POU domain, class 5, transcription factor 3)
- prdm1a (PR domain containing 1a, with ZNF domain)
- rac1a (Rac family small GTPase 1a)
- rad21a (RAD21 cohesin complex component a)
- sae1 (SUMO1 activating enzyme subunit 1)
- sall4 (spalt-like transcription factor 4)
- six3a (SIX homeobox 3a)
- slit1a (slit homolog 1a (Drosophila))
- smarca4a (SWI/SNF related BAF chromatin remodeling complex subunit ATPase 4a)
- smo (smoothened, frizzled class receptor)
- snw1 (SNW domain containing 1)
- sox19a (SRY-box transcription factor 19a)
- sox3 (SRY-box transcription factor 3)
- sox5 (SRY-box transcription factor 5)
- stm (starmaker)
- tbx16 (T-box transcription factor 16)
- tdgf1 (teratocarcinoma-derived growth factor 1)
- vangl2 (VANGL planar cell polarity protein 2)
- vgll4l (vestigial like 4 like)
- vox (ventral homeobox)
- vrtn (vertebrae development associated)

Set: optic nerve formation (GO:0021634)
